Organism: Caenorhabditis elegans
Source: WormEnrichr library GO Cellular Component GeneRIF Predicted zscore
Set type: genes predicted for the term from their co-expression with genes already linked to it

Genes (200):
act-2, ani-1, apc-1, aptf-3, ari-1.4, aspm-1, athp-1, athp-2, B0205.9, bath-2, bltp-2, brf-1, C08F8.3, C49F5.6, C50B6.3, C50F2.2, ccep-97, cdc-25.1, cdc-5L, cdt-2, ced-9, cfp-1, citk-2, cku-70, cpb-3,
crml-1, ctf-4, cye-1, cyk-4, czw-1, D1044.6, dna-2, dnsn-1, drp-1, drsh-1, dsb-2, dscc-1, dsh-2, duo-1, duo-3, dut-1, ect-2, efl-1, egc-2, emb-5, ergo-1, eri-1, exo-3, F23D12.2, F25G6.9,
F26G1.1, F33E11.3, F40F8.11, F41G3.6, F46B6.5, F52B5.2, fcd-2, fzy-1, gld-3, gldr-2, glh-3, glp-1, gon-4, gsox-1, H04D03.2, hat-1, hcf-1, hcp-1, hcp-2, hcp-4, hcp-6, him-1, him-17, hira-1, hrde-1,
hrpf-2, hrpk-2, hsr-9, htp-3, icp-1, ifet-1, imb-2, imb-3, ints-7, isw-1, K12D12.5, klc-1, kle-2, klp-19, lex-1, lin-35, lin-54, lin-65, lotr-1, mat-1, mbtr-1, mcm-10, mcm-2, mcm-3, mcm-4,
mcm-6, mcm-7, meg-4, mes-4, mip-2, mlh-1, mre-11, msh-2, msh-6, mtr-4, mus-101, mut-7, nasp-2, nefr-1, nemp-1, nmy-2, nop-1, nos-1, npp-10, npp-14, npp-15, npp-21, npp-3, npp-5, npp-6,
npp-8, ntl-2.2, orc-1, orc-4, pash-1, pcn-1, pgap-1, pid-5, pig-1, plk-1, pold-1, pole-1, R119.1, rad-51, rae-1, rcor-1, rga-3, rict-1, rif-1.1, rmh-1, rnr-1, rod-1, rpb-3, scc-1, sep-1,
set-21, set-24, sftb-1, sin-3, skp-1, smc-3, smc-4, smc-5, smc-6, smgl-2, sna-2, snpc-4, spd-2, spd-5, spt-16, sumv-1, sun-1, swsn-2.2, T05F1.2, T07C4.3, T16G12.6, T19H12.2, T24D1.2, tbc-2, tbcd-1,
tim-1, top-2, trcs-2, ubq-1, ubr-5, ulp-1, ulp-2, usip-1, W03C9.2, W06B4.1, wago-1, wapl-1, wdr-5.3, wee-1.3, Y119C1A.1, Y14H12B.2, Y24F12A.1, Y43E12A.3, Y48G1C.8, Y53F4B.9, ythc-2, zen-4, ztf-20, zyg-12, zyg-9

Gene set: nuclear periphery (GO:0034399)
